Curated Gene Ontology annotations of one organism
Evidence codes: ISS sequence or structural similarity

mitochondrial inner membrane (cellular component, GO:0005743)
- MT-CYB (Cytochrome b): located in, ISS

Organism: Akodon torques
